Organism: Mus musculus
Source: miEAA, miRTarBase mature

microRNAs (1):
mmu-miR-26a-5p

microRNA set: Slc19a2
